(S)-2-hydroxyglutarate dehydrogenase activity
Macaca mulatta, Gene Ontology annotations

Catalysis of the reaction: (S)-2-hydroxyglutarate + acceptor = 2-oxoglutarate + reduced acceptor.

Identifier: GO:0047545
Parent terms: is a oxidoreductase activity, acting on CH-OH group of donors
Aspect: molecular function
Evidence codes: IBA biological aspect of ancestor; IEA electronic annotation

Genes annotated directly (1):
- L2HGDH (L-2-hydroxyglutarate dehydrogenase): enables, IEA; IBA

Genes annotated directly: enables, IEA (4):
LDHC, LOC696854, MDH1, MDH2
